glycolipid transfer activity (GO:0017089)
Mus musculus, miEAA, GO Annotations indirect mature

microRNAs (1):
mmu-miR-34b-5p
